Organism: Mus musculus
Source: Gene Ontology annotations
Aspect: molecular function
Evidence codes: IBA biological aspect of ancestor; IDA direct assay; IEA electronic annotation; IPI physical interaction; ISA sequence alignment; ISO sequence orthology; ISS sequence or structural similarity

Genes annotated directly (20):
- Chd8 (chromodomain helicase DNA binding protein 8): enables, IPI with UniProtKB:P04637 PMID:19151705; IEA
- Pou4f2 (POU domain, class 4, transcription factor 2): enables, IPI with UniProtKB:P04637 PMID:17145718
- Trp73 (transformation related protein 73): enables, IPI with Trp53 (has input Trp53) PMID:10894779; IEA; ISO
- Axin1 (axin 1): enables, IPI with Trp53 (has input Trp53) PMID:15526030
- Trim29 (tripartite motif-containing 29): enables, IDA PMID:20368352
- Ep300 (E1A binding protein p300): enables, IPI with Trp53 (has input Trp53) PMID:17591690; ISO
- Bcl2l12 (BCL2 like 12): enables, IPI with Trp53 (has input Trp53) PMID:20837658
- Sirt1 (sirtuin 1): enables, IPI with Trp53 PMID:11672522; IEA; ISO
- Cdk5 (cyclin dependent kinase 5): enables, IPI with Trp53 (has input Trp53) PMID:17591690
- Mdm2 (MDM2 proto-oncogene): enables, IPI with Trp53 (has input Trp53) PMID:15678128; IPI with Trp53 (has input Trp53) PMID:17591690; IPI with Trp53 PMID:20818388; ISO; 1 more
- Kdm8 (lysine (K)-specific demethylase 8): enables, IDA PMID:26334721
- Gata1 (GATA binding protein 1): enables, IPI with Trp53 (has input Trp53) PMID:19411634
- Mapkapk5 (MAP kinase-activated protein kinase 5): enables, IDA PMID:17254968; IEA; ISO
- Taf3 (TATA-box binding protein associated factor 3): enables, IPI with UniProtKB:P04637 PMID:18549481; IBA
- Trim24 (tripartite motif-containing 24): enables, IPI with Trp53 PMID:19556538; IEA; ISO
- Ppp1r13b (protein phosphatase 1, regulatory subunit 13B): enables, IEA; IBA
- Plk3 (polo like kinase 3): enables, ISS; ISO
- Trp53bp2 (transformation related protein 53 binding protein 2): enables, IEA; IBA; ISO
- Noc2l (NOC2 like nucleolar associated transcriptional repressor): enables, ISA PMID:16322561
- Brd4 (bromodomain containing 4): enables, ISS; ISO

Genes annotated directly: enables, IEA; ISO (28):
- Triap1 (TP53 regulated inhibitor of apoptosis 1)
- Cdkn2aip (CDKN2A interacting protein)
- Rchy1 (ring finger and CHY zinc finger domain containing 1)
- Kdm1a (lysine (K)-specific demethylase 1A)
- Trp53 (transformation related protein 53)
- Setd7 (SET domain containing (lysine methyltransferase) 7)
- Smarca4 (SWI/SNF related, matrix associated, actin dependent regulator of chromatin, subfamily a, member 4)
- Ehmt1 (euchromatic histone methyltransferase 1)
- Nop53 (NOP53 ribosome biogenesis factor)
- Rnf34 (ring finger protein 34)
- Rnf20 (ring finger protein 20)
- Hspd1 (heat shock protein 1 (chaperonin))
- Msx1 (msh homeobox 1)
- Tep1 (telomerase associated protein 1)
- Rffl (ring finger and FYVE like domain containing protein)
- Smyd2 (SET and MYND domain containing 2)
- Hdac1 (histone deacetylase 1)
- Rnf125 (ring finger protein 125)
- Nuak1 (NUAK family, SNF1-like kinase, 1)
- Smarcb1 (SWI/SNF related BAF chromatin remodeling complex subunit B1)
- Ankrd1 (ankyrin repeat domain 1)
- Ehmt2 (euchromatic histone lysine N-methyltransferase 2)
- Trp53bp1 (transformation related protein 53 binding protein 1)
- Dusp26 (dual specificity phosphatase 26)
- Trp63 (transformation related protein 63)
- Hif1a (hypoxia inducible factor 1, alpha subunit)
- Brca1 (breast cancer 1, early onset)
- Ntrk3 (neurotrophic tyrosine kinase, receptor, type 3)

Genes annotated directly: enables, ISO (17):
- Armc10 (armadillo repeat containing 10)
- Blm (Bloom syndrome, RecQ like helicase)
- Cdkn2a (cyclin dependent kinase inhibitor 2A)
- Cdkn2b (cyclin dependent kinase inhibitor 2B)
- Crebbp (CREB binding protein)
- Daxx (Fas death domain-associated protein)
- Muc1 (mucin 1, transmembrane)
- Npm1 (nucleophosmin 1)
- Prmt5 (protein arginine N-methyltransferase 5)
- Ptges3 (prostaglandin E synthase 3)
- Taf1 (TATA-box binding protein associated factor 1)
- Taf9 (TATA-box binding protein associated factor 9)
- Trp53rkb (transformation related protein 53 regulating kinase B)
- Usp7 (ubiquitin specific peptidase 7)
- Ybx1 (Y box protein 1)
- Zfp385a (zinc finger protein 385A)
- Zfp385b (zinc finger protein 385B)

Genes annotated directly: enables, ISS; IEA; ISO (7):
Brd7, Dazap2, Mul1, Psme3, Rfwd3, Stk11, Usp10

Genes annotated directly: enables, ISO; IEA (4):
Eef2 Gsk3b Htt Pttg1ip

GO term: p53 binding
Binding to one of the p53 family of proteins.
Identifier: GO:0002039
Parent terms: is a protein binding
